Organism: Homo sapiens
Source: singleCellBase
Tissue: Kidney

Markers, PMID 30093597 (2):
KRT23 SAA2

Cell type: Pelvic, Kidney
Papers: Single-cell transcriptomes from Human kidneys reveal the cellular identity of renal tumors
